Compounds and their targets, Probes & Drugs
Organism: Homo sapiens

PD091943: CNR2 (cellular pActivity 5.18); CNR1 (cellular pActivity 7.23)
PD091961: CNR2 (cellular pActivity 5.22); CNR1 (cellular pActivity 6.7)
PD187535: CNR2 (cellular pActivity 5.27); TRPV1 (cellular pActivity 6.4)
Pyrido[2,3-d]pyrimidine derivative 1: CNR2 (cellular pActivity 5.28); CNR1 (cellular pActivity 7.96)
PD162938: CNR2 (cellular pActivity 5.3)
PD091965: CNR2 (cellular pActivity 5.31); CNR1 (cellular pActivity 6.71)
PD091945: CNR2 (cellular pActivity 5.32); CNR1 (cellular pActivity 7.24)
PD091953: CNR2 (cellular pActivity 5.4); CNR1 (cellular pActivity 7.21)
Pyridotriazolopyrimidine derivative 2: CNR2 (cellular pActivity 5.42); CNR1 (biochemical pActivity 8.72; cellular pActivity 8.72)
Pyrazole derivative 20: CNR2 (cellular pActivity 5.42); CNR1 (cellular pActivity 7.25)
PD187542: CNR2 (cellular pActivity 5.42); TRPV1 (cellular pActivity 6.5)
SLV-326: CNR2 (cellular pActivity 5.45); CNR1 (cellular pActivity 8.22)
PD090421: CNR2 (cellular pActivity 5.46); CNR1 (cellular pActivity 6.95)
SLV-330: CNR2 (cellular pActivity 5.46); CNR1 (cellular pActivity 7.97)
PD089752: CNR2 (cellular pActivity 5.47); CNR1 (cellular pActivity 6.47)
PD243712: CNR2 (cellular pActivity 5.47); CNR1 (cellular pActivity 7.83)
PD192611: CNR2 (cellular pActivity 5.49); CNR1 (cellular pActivity 5.72)
PD091967: CNR2 (cellular pActivity 5.51); CNR1 (biochemical pActivity 6.52; cellular pActivity 6.7)
PD089069: CNR2 (cellular pActivity 5.52); CNR1 (cellular pActivity 6.79)
PD243717: CNR2 (cellular pActivity 5.52); CNR1 (cellular pActivity 8.04)
PD089043: CNR2 (cellular pActivity 5.53); CNR1 (cellular pActivity 8.14)
PD092146: CNR2 (cellular pActivity 5.57); CNR1 (cellular pActivity 5.42)
PD243776: CNR2 (cellular pActivity 5.6); CNR1 (cellular pActivity 8.54)
PD092112: CNR2 (cellular pActivity 5.61); CNR1 (cellular pActivity 6.83)
PD091645: CNR2 (cellular pActivity 5.64); CNR1 (cellular pActivity 5.66)
PD093609: CNR2 (cellular pActivity 5.64); CNR1 (cellular pActivity 8.66)
PD218785: CNR2 (cellular pActivity 5.65)
WAY-615237: CNR2 (cellular pActivity 5.66)
Cannabiripsol: CNR2 (cellular pActivity 5.67); CNR1 (cellular pActivity 5.25)
PD089047: CNR2 (cellular pActivity 5.67); CNR1 (cellular pActivity 6.54)
PD179753: CNR2 (cellular pActivity 5.69)
PD089760: CNR2 (cellular pActivity 5.71); CNR1 (cellular pActivity 6.02)
PD187287: CNR2 (cellular pActivity 5.72); CNR1 (cellular pActivity 5.41); TRPV1 (cellular pActivity 6.58)
PD089063: CNR2 (cellular pActivity 5.73); CNR1 (cellular pActivity 6.97)
PD089456: CNR2 (cellular pActivity 5.74); CNR1 (cellular pActivity 8.4)
PD091775: CNR2 (cellular pActivity 5.75); CNR1 (cellular pActivity 5.72)
PD090157: CNR2 (cellular pActivity 5.75); CNR1 (cellular pActivity 6.82)
NNEI 2'-naphthyl isomer: CNR2 (cellular pActivity 5.75); CNR1 (cellular pActivity 7.2)
PD089442: CNR2 (cellular pActivity 5.8); CNR1 (cellular pActivity 8.06)
PD092142: CNR2 (cellular pActivity 5.81); CNR1 (cellular pActivity 6.42)
